Organism: Bos taurus
Source: Gene Ontology annotations
Aspect: biological process
Evidence codes: IBA biological aspect of ancestor; IEA electronic annotation

Genes annotated directly (2):
- EARS2: involved in, IEA; IBA
- EPRS1 (glutamyl-prolyl-tRNA synthetase 1): involved in, IEA

GO term: glutamyl-tRNA aminoacylation
The process of coupling glutamate to glutamyl-tRNA, catalyzed by glutamyl-tRNA synthetase. The glutamyl-tRNA synthetase is a class-I synthetase. The activated amino acid is transferred to the 2'-OH group of a glutamic acid-accetping tRNA. The 2'-O-aminoacyl-tRNA will ultimately migrate to the 3' position via transesterification.
Identifier: GO:0006424
Parent terms: is a tRNA aminoacylation for protein translation
